Organism: Danio rerio
Source: FishEnrichr library Phenotype GeneRIF Predicted zscore
Set type: genes predicted for the term from their co-expression with genes already linked to it

Genes (65):
actl6a ajuba alcamb arf1 bmp2a bms1 cdkn1ca cemip2 col18a1a csad cxadr cyp2aa9 dlc dld dlx3b enc3 ephb4b ewsr1a fabp1b.1 fabp2 fbl fgfr1a foxa2 fzd7a gamt
gar1 gatm gdf6a gpc4 gspt1l hoxd4a igf2bp1 kremen1 lamb1a lfng meox1 met metap2b myo1b net1 nog1 paics panx1a pcsk5a pes1 plod1a rab11a rbm24a rpl36 s100s
sae1 sdc2 selenoh serpinh1b slc17a8 smarca4a smo sox21a ssrp1a tmc2a vangl2 wls wnt5b yap1 ybx1

Gene set: gut epithelium
